Organism: Caenorhabditis elegans
Source: Alliance of Genome Resources disease annotations
Evidence codes: IEA electronic annotation

Associated genes (1):
- trpa-1 (Ion transport domain-containing protein;Transient receptor potential cation channel subfamily A member 1 homolog): implicated via orthology, IEA based on TRPA1 (Hsa)

Disease: familial episodic pain syndrome 1
A familial episodic pain syndrome characterized by onset in infancy of episodic debilitating upper body pain triggered by fasting, cold, and physical stress that has material basis in heterozygous mutation in the TRPA1 gene on chromosome 8q13.
Identifier: DOID:0111729
Synonyms: FAMILIAL EPISODIC PAIN SYNDROME WITH PREDOMINANTLY UPPER BODY INVOLVEMENT; FEPS1; TRPA1-RELATED CONDITION
Parent terms: is a autosomal dominant disease; is a familial episodic pain syndrome
